Organism: Mus musculus
Source: miEAA, NPInter mature

microRNAs (19):
mmu-miR-128-3p, mmu-miR-134-5p, mmu-miR-138-5p, mmu-miR-141-3p, mmu-miR-185-5p, mmu-miR-186-5p, mmu-miR-1a-3p, mmu-miR-200a-3p, mmu-miR-200c-3p, mmu-miR-205-5p, mmu-miR-206-3p, mmu-miR-429-3p, mmu-miR-499-5p, mmu-miR-5129-3p, mmu-miR-6349, mmu-miR-6382, mmu-miR-7a-5p, mmu-miR-7b-5p, mmu-miR-874-3p

microRNA set: Adh5
